GOBP_POSITIVE_REGULATION_OF_FOCAL_ADHESION_ASSEMBLY
Mus musculus, MSigDB 2026.2.Mm, GO biological process

positive regulation of focal adhesion assembly

Exact source: GO:0051894

Members (35):
- Fmn1 (formin 1)
- Vegfa (vascular endothelial growth factor A)
- Myh9 (myosin, heavy polypeptide 9, non-muscle)
- Epb41l5 (erythrocyte membrane protein band 4.1 like 5)
- Nrp1 (neuropilin 1)
- Lims1 (LIM and senescent cell antigen-like domains 1)
- Itgb1bp1 (integrin beta 1 binding protein 1)
- Ptpn11 (protein tyrosine phosphatase, non-receptor type 11)
- Rnf7 (ring finger protein 7)
- Fermt2 (fermitin family member 2)
- Sdc4 (syndecan 4)
- Cul5 (cullin 5)
- Abl1 (Abl proto-oncogene 1, non-receptor tyrosine kinase)
- S100a10 (S100 calcium binding protein A10 (calpactin))
- Cfl1 (cofilin 1, non-muscle)
- Col16a1 (collagen, type XVI, alpha 1)
- Cttn (cortactin)
- Rab40c (Rab40C, member RAS oncogene family)
- Iqgap1 (IQ motif containing GTPase activating protein 1)
- Kdr (kinase insert domain protein receptor)
- Ankrd28 (ankyrin repeat domain 28)
- Rock1 (Rho-associated coiled-coil containing protein kinase 1)
- Enpp2 (ectonucleotide pyrophosphatase/phosphodiesterase 2)
- Myoc (myocilin)
- Poldip2 (polymerase (DNA-directed), delta interacting protein 2)
- Ptprj (protein tyrosine phosphatase receptor type J)
- Rac1 (Rac family small GTPase 1)
- Tek (TEK receptor tyrosine kinase)
- Map4k4 (mitogen-activated protein kinase kinase kinase kinase 4)
- Thy1 (thymus cell antigen 1, theta)
- Tsc1 (TSC complex subunit 1)
- Hrg (histidine-rich glycoprotein)
- Smad3 (SMAD family member 3)
- Wnt4 (WNT family member 4)
- Ppm1f (protein phosphatase 1F (PP2C domain containing))
